Organism: Homo sapiens
Source: miEAA, GO Annotations indirect mature

microRNAs (8):
- hsa-miR-124-3p
- hsa-miR-16-5p
- hsa-miR-21-5p
- hsa-miR-1260b
- hsa-miR-149-5p
- hsa-miR-125b-5p
- hsa-let-7b-5p
- hsa-miR-193b-3p

microRNA set: hair follicle maturation (GO:0048820)
